GO term: regulation of DNA-templated transcription elongation
Species: Aspergillus nidulans FGSC A4
Database: Gene Ontology annotations
Description: Any process that modulates the frequency, rate or extent of transcription elongation, the extension of an RNA molecule after transcription initiation and promoter clearance by the addition of ribonucleotides catalyzed by a DNA-dependent RNA polymerase.
Identifier: GO:0032784
Synonyms: regulation of DNA-dependent transcription, elongation; regulation of DNA-templated transcription, elongation; regulation of transcription elongation, DNA-dependent
Parent terms: is a regulation of DNA-templated transcription
Regulates: regulates DNA-templated transcription elongation
Child terms with annotated genes: negative regulation of DNA-templated transcription, elongation (2); positive regulation of DNA-templated transcription, elongation (16); regulation of transcription elongation by RNA polymerase II (13); regulation of transcription elongation by RNA polymerase I (1)
Aspect: biological process
Evidence codes: IEA electronic annotation

Genes annotated directly (1):
- spt5 (transcription elongation factor spt5): involved in, IEA

Further genes annotated to more specific terms (17):
ANIA_04861 rpt4 asf1 spt6 ANIA_06312 ANIA_10640 ccr4 ANIA_08190 ANIA_03578 kin28 gcnE ANIA_06988 ANIA_05894 esa1 ANIA_04981 spt4 nap1
